# increased histone H3-K9 methylation at telomere during vegetative growth

Organism: Schizosaccharomyces pombe
Source: PomBase single-locus phenotype annotations

A cellular process phenotype observed in the vegetative growth phase of the life cycle in which methylation of lysine at position 9 of histone H3 in telomeric regions occurs to a greater extent than normal.

Genes whose perturbation gives this phenotype (2):
- ubc15 (ubiquitin-conjugating enzyme Ubc15): ubc15delta (deletion, Co-immunoprecipitation experiment) PMID:12417737
- rhp6 (ubiquitin-conjugating enzyme E2 2): rhp6delta (deletion, Co-immunoprecipitation experiment) PMID:12417737

Identifier: FYPO:0005064
Synonyms: increased histone H3 K9 methylation at telomere during vegetative growth; increased histone H3-K9 methylation at telomeric region during vegetative growth; increased histone H3K9 methylation at telomere during vegetative growth; increased histone H3K9me at telomere during vegetative growth; increased histone lysine H3 K9 methylation at telomere during vegetative growth
Parent terms: is a increased histone H3-K9 methylation during vegetative growth; is a abnormal histone methylation at telomere during vegetative growth
